Relations of Homo sapiens SETD6 in curated interaction databases, through Pathway Commons

SETD6 interacts with ATXN1 (IntAct/BioGRID) [PMID 23414517]; CHCHD2 (IntAct/BioGRID) [PMID 24981860]; GTF2IRD1 (IntAct) [PMID 26275350]; NFKBIA (IntAct) [PMID 21131967]; PPFIA2 (IntAct/BioGRID) [PMID 24981860]; RELA (IntAct/BioGRID) [PMID 21131967, 21515635]; RPL36AL (BioGRID) [PMID 33961781].